Organism: Mus musculus
Source: Enrichr library miRTarBase 2017
Set type: experimentally supported targets of a microRNA
Resource: http://mirtarbase.mbc.nctu.edu.tw/

Genes (11):
Rab11b Prex2 Phc3 Stxbp5 Peg10 Ubp1 Dusp11 Med22 Fyco1 Dcun1d3 Chmp5

Gene list: mmu-miR-3069-5p
